mitochondrial S-adenosyl-L-methionine transmembrane transport
Canis lupus familiaris, Gene Ontology annotations

The process in which S-adenosyl-L-methionine is transported across a mitochondrial membrane, into or out of the mitochondrion.

Identifier: GO:1990543
Parent terms: is a S-adenosyl-L-methionine transmembrane transport
Aspect: biological process
Evidence codes: IEA electronic annotation

Genes annotated directly (1):
- SLC25A26 (solute carrier family 25 member 26): involved in, IEA
